Organism: Homo sapiens
Source: Harmonizome dataset HMDB Metabolites of Enzymes
Set type: metabolite
Association: protein-metabolite associations by manual literature curation
Measurement: association by literature curation

Genes (34):
- APOA1 (apolipoprotein A1)
- APOA4 (apolipoprotein A4)
- APOA5 (apolipoprotein A5)
- APOB (apolipoprotein B)
- APOC3 (apolipoprotein C3)
- APOE (apolipoprotein E)
- CD36 (CD36 molecule (CD36 blood group))
- CEL (carboxyl ester lipase)
- CES1 (carboxylesterase 1)
- CETP (cholesteryl ester transfer protein)
- CPT1A (carnitine palmitoyltransferase 1A)
- CPT1B (carnitine palmitoyltransferase 1B)
- CPT2 (carnitine palmitoyltransferase 2)
- DGAT1 (diacylglycerol O-acyltransferase 1)
- DGAT2 (diacylglycerol O-acyltransferase 2)
- LIPA (lipase A, lysosomal acid type)
- LIPC (lipase C, hepatic type)
- LIPE (lipase E, hormone sensitive type)
- LIPF (lipase F, gastric type)
- LIPG (lipase G, endothelial type)
- LPL (lipoprotein lipase)
- MGLL (monoglyceride lipase)
- MOGAT1 (monoacylglycerol O-acyltransferase 1)
- MOGAT2 (monoacylglycerol O-acyltransferase 2)
- MOGAT3 (monoacylglycerol O-acyltransferase 3)
- MTTP (microsomal triglyceride transfer protein)
- P4HB (prolyl 4-hydroxylase subunit beta)
- PLB1 (phospholipase B1)
- PNLIP (pancreatic lipase)
- PNLIPRP1 (pancreatic lipase related protein 1)
- PNLIPRP2 (pancreatic lipase related protein 2 (gene/pseudogene))
- PNPLA3 (patatin like domain 3, 1-acylglycerol-3-phosphate O-acyltransferase)
- PNPLA4 (patatin like domain 4, phospholipase and triacylglycerol lipase)
- SLC27A1 (solute carrier family 27 member 1)

Set: TG(20:3(5Z,8Z,11Z)/20:0/20:3(5Z,8Z,11Z))
Link: http://www.hmdb.ca/metabolites/HMDB50941
